Organism: Homo sapiens
Source: DIANA-TarBase v9

Targets supported by HITS-CLIP (3):
- EMC2 (ER membrane protein complex subunit 2)
- LDHA (lactate dehydrogenase A)
- NBDY (negative regulator of P-body association)

microRNA: hsa-miR-624-3p
